Organism: Mus musculus
Source: Alliance of Genome Resources curated wild-type expression
Aspect: anatomical structure

Genes expressed here (28):
- Aldh1a2 (aldehyde dehydrogenase family 1, subfamily A2): (TS21, RNA in situ)
- Bambi (BMP and activin membrane-bound inhibitor): (TS23, RNA in situ)
- Cdh11 (cadherin 11): (TS21, RNA in situ)
- Col3a1 (collagen, type III, alpha 1): (TS21, RNA in situ)
- Ddr2 (discoidin domain receptor family, member 2): (TS21, RNA in situ)
- Dnm3os (dynamin 3, opposite strand): (TS21, RNA in situ)
- Dnmt1 (DNA methyltransferase 1): (TS22, RNA in situ); (TS23, RNA in situ)
- Dnmt3b (DNA methyltransferase 3B): (TS22, RNA in situ); (TS23, RNA in situ)
- Emilin1 (elastin microfibril interfacer 1): (TS21, RNA in situ)
- Kdm1a (lysine (K)-specific demethylase 1A): (TS22, RNA in situ); (TS23, RNA in situ)
- Macrod2 (mono-ADP ribosylhydrolase 2): (TS21, RNA in situ)
- Meis1 (Meis homeobox 1): (TS23, RNA in situ)
- Mybpc1 (myosin binding protein C, slow-type): (TS21, RNA in situ)
- Myl9 (myosin, light polypeptide 9, regulatory): (TS23, RNA in situ)
- Nfib (nuclear factor I/B): (TS23, RNA in situ)
- Nphp1 (nephronophthisis 1 (juvenile) homolog (human)): (TS21, RNA in situ)
- Npy (neuropeptide Y): (TS21, RNA in situ)
- Prickle2 (prickle planar cell polarity protein 2): (TS21, RNA in situ)
- S1pr3 (sphingosine-1-phosphate receptor 3): (TS21, RNA in situ)
- Sema5a (sema domain, seven thrombospondin repeats (type 1 and type 1-like), transmembrane domain (TM) and short cytoplasmic domain, (semaphorin) 5A): (TS21, RNA in situ)
- Slc3a1 (solute carrier family 3, member 1): (TS21, RNA in situ)
- Tcf7 (transcription factor 7, T cell specific): (TS23, RNA in situ)
- Tcn2 (transcobalamin 2): (TS21, RNA in situ)
- Tgfbi (transforming growth factor, beta induced): (TS21, RNA in situ)
- Tgm5 (transglutaminase 5): (TS21, RNA in situ)
- Tshz3 (teashirt zinc finger family member 3): (TS21, RNA in situ)
- Usf1 (upstream transcription factor 1): (TS23, RNA in situ)
- Wif1 (Wnt inhibitory factor 1): (TS22, RNA in situ)

Structure: mesenchyme of rest of paramesonephric duct of female
Identifier: EMAPA:28961
Parent terms: is a female reproductive system mesenchyme; part of paramesonephric duct of female, rest of
